# Inh L5 Sst Rpl35Ap11 (id:321)

Organism: Homo sapiens
Source: Enrichr library HuBMAP ASCT plus B augmented w RNAseq Coexpression
Set type: marker genes of a cell type
Resource: https://hubmapconsortium.github.io/ccf-asct-reporter/

Genes (101):
- ANGPTL2 (angiopoietin like 2)
- FBLN1 (fibulin 1)
- KCNT2 (potassium sodium-activated channel subfamily T member 2)
- COL4A1 (collagen type IV alpha 1 chain)
- PDZRN3 (PDZ domain containing ring finger 3)
- PDGFRA (platelet derived growth factor receptor alpha)
- SMARCA1 (SNF2 related chromatin remodeling ATPase 1)
- WASF3 (WASP family member 3)
- RUNX1T1 (RUNX1 partner transcriptional co-repressor 1)
- SEMA6D (semaphorin 6D)
- COL14A1 (collagen type XIV alpha 1 chain)
- CDH11 (cadherin 11)
- CACNA2D1 (calcium voltage-gated channel auxiliary subunit alpha2delta 1)
- PTPRG (protein tyrosine phosphatase receptor type G)
- LAMA4 (laminin subunit alpha 4)
- TLN2 (talin 2)
- SLIT3 (slit guidance ligand 3)
- TMEM47 (transmembrane protein 47)
- IGFBP5 (insulin like growth factor binding protein 5)
- PTN (pleiotrophin)
- COL5A2 (collagen type V alpha 2 chain)
- POSTN (periostin)
- ISLR (immunoglobulin superfamily containing leucine rich repeat)
- EDIL3 (EGF like and discoidin domains 3)
- LDB2 (LIM domain binding 2)
- PCDH18 (protocadherin 18)
- MPDZ (multiple PDZ domain crumbs cell polarity complex component)
- DZIP1 (DAZ interacting zinc finger protein 1)
- BOC (BOC cell adhesion associated, oncogene regulated)
- BGN (biglycan)
- NES (nestin)
- LUM (lumican)
- LAMA2 (laminin subunit alpha 2)
- CSRNP3 (cysteine and serine rich nuclear protein 3)
- GUCY1A2 (guanylate cyclase 1 soluble subunit alpha 2)
- PCDHB15 (protocadherin beta 15)
- COL4A2 (collagen type IV alpha 2 chain)
- THY1 (Thy-1 cell surface antigen)
- FIBIN (fin bud initiation factor homolog)
- LIFR (LIF receptor subunit alpha)
- DKK3 (dickkopf Wnt signaling pathway inhibitor 3)
- CHRDL1 (chordin like 1)
- SFRP1 (secreted frizzled related protein 1)
- COL1A2 (collagen type I alpha 2 chain)
- RASL12 (RAS like family 12)
- LMOD1 (leiomodin 1)
- MXRA5 (matrix remodeling associated 5)
- TIMP3 (TIMP metallopeptidase inhibitor 3)
- FSTL1 (follistatin like 1)
- FRZB (frizzled related protein)
- FIGN (fidgetin, microtubule severing factor)
- FBN1 (fibrillin 1)
- PTPRD (protein tyrosine phosphatase receptor type D)
- ADAMTSL1 (ADAMTS like 1)
- CALD1 (caldesmon 1)
- SVEP1 (sushi, von Willebrand factor type A, EGF and pentraxin domain containing 1)
- GPC6 (glypican 6)
- FAM13C (family with sequence similarity 13 member C)
- COL21A1 (collagen type XXI alpha 1 chain)
- LRP4 (LDL receptor related protein 4)
- FERMT2 (FERM domain containing kindlin 2)
- SULF1 (sulfatase 1)
- RNF150 (ring finger protein 150)
- ADGRL2 (adhesion G protein-coupled receptor L2)
- LRCH2 (leucine rich repeats and calponin homology domain containing 2)
- PABPC5 (poly(A) binding protein cytoplasmic 5)
- ADGRL3 (adhesion G protein-coupled receptor L3)
- SEMA5A (semaphorin 5A)
- ZNF423 (zinc finger protein 423)
- ID4 (inhibitor of DNA binding 4)
- DDR2 (discoidin domain receptor tyrosine kinase 2)
- NTM (neurotrimin)
- CPE (carboxypeptidase E)
- COL3A1 (collagen type III alpha 1 chain)
- PAMR1 (peptidase domain containing associated with muscle regeneration 1)
- PRKG1 (protein kinase cGMP-dependent 1)
- ANK2 (ankyrin 2)
- LRFN5 (leucine rich repeat and fibronectin type III domain containing 5)
- PARD3B (par-3 family cell polarity regulator beta)
- SLIT2 (slit guidance ligand 2)
- TCEAL7 (transcription elongation factor A like 7)
- PTPN21 (protein tyrosine phosphatase non-receptor type 21)
- FREM1 (FRAS1 related extracellular matrix 1)
- GJA1 (gap junction protein alpha 1)
- ITSN1 (intersectin 1)
- DPYSL3 (dihydropyrimidinase like 3)
- FBXL7 (F-box and leucine rich repeat protein 7)
- TRHDE (thyrotropin releasing hormone degrading enzyme)
- PLPPR4 (phospholipid phosphatase related 4)
- NCKAP1 (NCK associated protein 1)
- ADAMTS9 (ADAM metallopeptidase with thrombospondin type 1 motif 9)
- MAGI1 (membrane associated guanylate kinase, WW and PDZ domain containing 1)
- PRICKLE2 (prickle planar cell polarity protein 2)
- MAP1B (microtubule associated protein 1B)
- EDNRA (endothelin receptor type A)
- COL16A1 (collagen type XVI alpha 1 chain)
- PRRX1 (paired related homeobox 1)
- FAT4 (FAT atypical cadherin 4)
- PHLDB1 (pleckstrin homology like domain family B member 1)
- DST (dystonin)
- ANTXR1 (ANTXR cell adhesion molecule 1)
